GO term: L-lysine import across plasma membrane
Species: Homo sapiens
Database: Gene Ontology annotations
Description: The directed movement of L-lysine from outside of a cell, across the plasma membrane and into the cytosol.
Identifier: GO:0097639
Synonyms: L-lysine import into cell
Parent terms: is a amino acid import across plasma membrane; is a L-lysine transmembrane transport
Aspect: biological process
Evidence codes: IDA direct assay

Genes annotated directly (1):
- SLC7A3 (solute carrier family 7 member 3): involved in, IDA PMID:11591158
